# mastication

Organism: Canis lupus familiaris
Source: Gene Ontology annotations
Aspect: biological process
Evidence codes: IEA electronic annotation

The process of biting and mashing food with the teeth prior to swallowing.

Genes annotated directly (2):
- NEUROG1 (neurogenin 1): involved in, IEA
- TIFAB (TIFA inhibitor): involved in, IEA

Identifier: GO:0071626
Synonyms: chewing
Parent terms: is a digestive system process
